GO term: negative regulation of osteoblast differentiation
Species: Rattus norvegicus
Database: Gene Ontology annotations
Description: Any process that stops, prevents, or reduces the frequency, rate or extent of osteoblast differentiation.
Identifier: GO:0045668
Synonyms: down regulation of osteoblast differentiation; down-regulation of osteoblast differentiation; downregulation of osteoblast differentiation
Parent terms: is a negative regulation of cell differentiation; is a regulation of osteoblast differentiation
Regulates: negatively regulates osteoblast differentiation
Aspect: biological process
Evidence codes: IDA direct assay; IEA electronic annotation; IMP mutant phenotype; ISO sequence orthology; ISS sequence or structural similarity

Genes annotated directly (17):
- Mir221 (microRNA 221): involved in, IMP PMID:32194220
- Trpm4 (transient receptor potential cation channel, subfamily M, member 4): involved in, IMP PMID:23081848
- Areg (amphiregulin): involved in, IDA PMID:15509566
- Fgfr1 (Fibroblast growth factor receptor 1): involved in, IMP PMID:18690792
- Mir204 (microRNA 204): acts upstream of or within, ISO | involved in, IMP PMID:29319166
- Twist2 (twist family bHLH transcription factor 2): acts upstream of or within, ISO | involved in, ISS; ISO
- Chrd (chordin): acts upstream of or within, ISO | involved in, ISO
- Mir125a (microRNA 125a): involved in, IMP PMID:29319166
- Mir222 (microRNA 222): involved in, IMP PMID:32194220
- Tmem18 (transmembrane protein 18): involved in, IMP PMID:31288024
- Hdac8 (histone deacetylase 8): involved in, IMP PMID:25019367
- Mir205 (microRNA 205): acts upstream of, ISO | acts upstream of or within, ISO
- Grem1 (gremlin 1, DAN family BMP antagonist): acts upstream of or within, IMP (occurs in mesenchymal stem cell of the bone marrow) PMID:27910957 | involved in, ISS; ISO
- Ahr (aryl hydrocarbon receptor): involved in, IDA PMID:12193573
- Twist1 (twist family bHLH transcription factor 1): acts upstream of or within, ISO | involved in, ISO
- Rorb (RAR-related orphan receptor B): involved in, ISS; ISO
- Mir214 (microRNA 214): acts upstream of, ISO | acts upstream of or within, ISO

Genes annotated directly: acts upstream of or within, ISO (29):
- Mir17 (microRNA 17)
- Hand2 (heart and neural crest derivatives expressed 2)
- Men1 (menin 1)
- Ucma (upper zone of growth plate and cartilage matrix associated)
- Hdac4 (histone deacetylase 4)
- Axin2 (axin 2)
- Smad3 (SMAD family member 3)
- Mir217 (microRNA 217)
- Mir137 (microRNA 137)
- Mir133a1 (microRNA 133a-1)
- Mir106a (microRNA 106a)
- Ostn (osteocrin)
- Mir98 (microRNA 98)
- Nfatc1 (nuclear factor of activated T-cells 1)
- Twsg1 (twisted gastrulation BMP signaling modulator 1)
- Mir30c1 (microRNA 30c-1)
- Id2 (inhibitor of DNA binding 2)
- Mir3582 (microRNA 3582)
- Sox2 (SRY-box transcription factor 2)
- Sfrp1 (secreted frizzled-related protein 1)
- Hoxa2 (homeobox A2)
- Hdac5 (histone deacetylase 5)
- Id3 (inhibitor of DNA binding 3)
- Mir23a (microRNA 23a)
- Igfbp5 (insulin-like growth factor binding protein 5)
- Tob1 (transducer of ErbB-2.1)
- Id1 (inhibitor of DNA binding 1)
- Fndc3b (fibronectin type III domain containing 3B)
- Mir30c2 (microRNA 30c-2)

Genes annotated directly: involved in, IEA; ISO (12):
Lrp5, Vegfc, Cdk6, Dlk1, Smurf1, Notch1, Smad6, Ski, Fgf23, Tnfaip6, Ipo7, Sema4d

Genes annotated directly: involved in, ISO (19):
Mir138-1, Pten, Mir138-2, Nbr1, Gsk3b, Ptch1, Hdac7, Mir320a, Mir30b, Nog, Cited1, Ranbp3l, Tmem53, Mir18a, Tmem64, Riox1, Mir24-1, Tnf, Mir24-2

Genes annotated directly: acts upstream of, ISO (8):
Bambi, Crim1, Mir100, Mir125b1, Mir125b2, Mir140, Mir93, Pparg

Genes annotated directly: involved in, ISS; IEA; ISO (4):
- Limd1 (LIM domain containing 1)
- Noct (nocturnin)
- Erfe (erythroferrone)
- Sox9 (SRY-box transcription factor 9)
